Organism: Homo sapiens
Source: miEAA, NPInter precursor

microRNAs (2):
- hsa-mir-107
- hsa-mir-6838

microRNA set: D2HGDH
